microRNA set: glutathione biosynthetic process (GO:0006750)
Species: Mus musculus
Database: miEAA, GO Annotations indirect mature

microRNAs (31):
- mmu-miR-1306-5p
- mmu-miR-149-5p
- mmu-miR-181a-5p
- mmu-miR-199a-3p
- mmu-miR-199b-3p
- mmu-miR-26a-5p
- mmu-miR-297a-5p
- mmu-miR-297b-5p
- mmu-miR-297c-5p
- mmu-miR-301b-3p
- mmu-miR-3100-3p
- mmu-miR-335-3p
- mmu-miR-340-5p
- mmu-miR-377-3p
- mmu-miR-448-3p
- mmu-miR-466d-5p
- mmu-miR-466h-5p
- mmu-miR-466i-5p
- mmu-miR-466j
- mmu-miR-466k
- mmu-miR-466l-5p
- mmu-miR-466m-5p
- mmu-miR-466n-5p
- mmu-miR-471-3p
- mmu-miR-488-3p
- mmu-miR-542-3p
- mmu-miR-669i
- mmu-miR-669j
- mmu-miR-669m-5p
- mmu-miR-7b-5p
- mmu-miR-9-5p
